# CREB3L1 human tf ARCHS4 coexpression

Organism: Homo sapiens
Source: Enrichr library ARCHS4 TFs Coexp
Set type: genes whose expression correlates most with the named gene across public RNA-seq samples
Resource: http://amp.pharm.mssm.edu/archs4

Genes (299):
PODN, CYB5R3, FSTL1, PTK7, NBL1, FN1, OSR1, SNX33, MRC2, QSOX1, FRMD6, BDKRB2, ERGIC1, DLC1, AFAP1, MFGE8, PDGFRB, COL6A3, LGALS1, ZCCHC24, SCARF2, SH3BP4, SERPINH1, TWSG1, LOX,
VEGFC, RHBDF1, MARVELD1, PXDC1, CERCAM, OSMR, SPARC, MYOF, CNOT12, RECK, P3H3, THBS2, LASP1, MYLK, PLXNB2, MYH9, ITGBL1, LAYN, AEBP1, NFIC, ECE1, FOXF1, MXRA8, ITGB1, THBS1,
ISLR, ITGA11, RRBP1, RPS6KA2, SELENOM, NFATC4, CSRP1, SNAI2, ATP8B1, DLGAP4, NID1, TPM2, PLOD3, CAPN5, KANK2, CALD1, ABL1, MICAL2, FZD2, SEC24D, PDLIM7, PALLD, NGF, PALM2AKAP2, CTHRC1,
INF2, KDELR1, LAMA4, LAMB1, LRRC32, TRNP1, ANTXR1, ADAM33, NTN4, TWIST2, PAMR1, CLMP, GREM1, EHD2, ALDH1L2, PRRX2, FBLIM1, CCND1, TMEM119, CDH11, ANGPTL2, GNA11, KIRREL1, FOXD1, RAI14,
HEG1, DAP, ZNF469, SORBS3, SELENON, MYL9, VASN, SYDE1, INHBA, LMNA, FLNC, ITGB5, GALNT10, NDST1, NUCB1, CDC42EP1, SLC9A1, TMEM214, DCN, NCOR2, CHRM2, GLIS1, RHOC, GPC1, LRRC15,
BGN, LTBP1, EXT2, P3H1, COL8A1, SCARA3, FKBP10, ITGA5, P4HB, CAVIN1, TIMP2, APCDD1L, CCDC80, FAM114A1, ELN, CD151, GPR176, P4HA2, SEC61A1, HDLBP, IGFBP7, GALNT5, ADAMTS2, BMP1, MRGPRF,
LOXL2, SULF1, AC090094.1, CLIC4, EMILIN1, CYBRD1, GNG12, CKAP4, ADGRA2, SLC39A7, THSD4, LMO7, FBN1, HTRA1, GAS6, KDELR2, DDR2, NID2, NT5E, RAB11FIP5, LPAR1, CALU, MYO1D, POFUT2, TNFRSF12A,
SLC39A13, COL6A1, COL5A1, PSG5, COPZ2, ACTN4, FGF5, ACTA2, COL4A2, ACTN1, MGAT4B, MARCHF4, TBX3, TRAM2, MXRA5, EXT1, ECM1, PLBD2, COL1A2, DKK3, PCDHGA12, LRP10, RRAS, TGFB1I1, LAMC1,
OXTR, CPZ, IGFBP4, SSC5D, PRRX1, B3GNT9, THY1, ARSJ, PCDHGB5, CRTAP, SOD3, COL12A1, PCDHGA4, PRSS23, CEMIP, CDC42EP5, LOXL1, ACKR4, TAGLN, CAPN2, ANKRD52, CAPNS1, LAMB2, ADAMTS12, MAN2B2,
TUBB6, LTBP2, TPM4, CCN2, TSPAN4, MFAP4, IGFBP5, TNS2, FKBP9, COL5A2, SMPD1, AMOTL2, TAX1BP3, IL1R1, GPX8, COL16A1, EFEMP2, SMTN, FBLN2, MYO1C, JCAD, SLIT3, WDR1, CCN1, CRIM1,
TEAD3, SLC12A4, C1R, FBLN5, WNT5B, COL1A1, ADAM9, COL6A2, RCN3, MVP, STC2, LIMA1, CD81, DAB2, ADAMTSL1, EVC, SH3PXD2A, TGFBI, C11orf24, SLC2A10, ADAMTS1, CHPF, ATP2B4, PARVA, KDELR3,
SERINC2, ACTG2, BCAR1, DAPK3, NIBAN2, SPOCD1, OSR2, PCOLCE, SRPX, MXRA7, SHC1, COPG1, LRP1, MMP2, TMEM184B, ARHGAP23, PXDN, CITED2, MMP14, FLNA, PLOD1, ARHGEF17, COL3A1, SDF4
